GO term: mammillothalamic axonal tract development
Species: Gallus gallus
Database: Gene Ontology annotations
Description: The progression of the mammillothalamic axonal tract, from its formation to the mature structure. The mammillothalamic tract is the collection of axons that connects the two major subdivisions of the diencephalon (hypothalamus and thalamus) and closes the diencephalic circuit.
Identifier: GO:0061374
Parent terms: is a animal gross anatomical part developmental process; part of mammillary axonal complex development
Aspect: biological process
Evidence codes: IEA electronic annotation

Genes annotated directly (1):
- FOXB1 (forkhead box B1): involved in, IEA
